GO term: filamentous growth of a population of unicellular organisms in response to starvation
Species: Candida dubliniensis CD36
Database: Gene Ontology annotations
Description: The process in which a group of unicellular organisms grow in a threadlike, filamentous shape in response to deprivation of nourishment.
Identifier: GO:0036170
Parent terms: is a response to starvation; is a filamentous growth of a population of unicellular organisms
Aspect: biological process
Evidence codes: IMP mutant phenotype

Genes annotated directly (3):
- CNA1: acts upstream of or within, IMP PMID:21531874
- CNB1 (calcineurin regulatory subunit B): acts upstream of or within, IMP PMID:21531874
- CRZ1 (DNA-binding transcription factor): acts upstream of or within, IMP PMID:21531874
